# Golgi to secretory granule transport

Organism: Sus scrofa
Source: Gene Ontology annotations
Aspect: biological process
Evidence codes: IBA biological aspect of ancestor

The directed movement of proteins from the Golgi to a secretory granule. The secretory granule is a membrane-bounded particle, usually protein, formed in the granular endoplasmic reticulum and the Golgi complex.

Genes annotated directly (2):
- BICDL1 (BICD family like cargo adaptor 1): involved in, IBA
- BICDL2 (BICD family like cargo adaptor 2): involved in, IBA

Identifier: GO:0055107
Parent terms: is a intracellular transport
